Disease: Gait imbalance
Species: Homo sapiens
Database: DisGeNET, all sources
UMLS: C1836150
Class: Finding

Score 0.1 to 0.3 (57):
ATP5F1D BBS1 CHD4 ELN FLNC FXN GCH1 GTF2I HSPB1 KCNC1 LIMK1 MAPT MECP2 MIPEP MPV17 NAGLU PRKN PMP22 PODXL PPP3CA RFC2 ATXN1 SNCA TTN UCHL1
VCP CLIP2 PLA2G6 BAZ1B ADGRG1 GTF2IRD1 TMEM94 DNAJC6 AFG3L2 ERLIN2 PARK7 SETX PIK3R5 ATXN10 HSPB8 TBL2 HTRA2 STRN4 RRM2B MLXIPL VPS13C DARS2 GATAD2B ALS2 PINK1
CCDC28B FKRP TUBB6 LRRK2 TTBK2 RNASEH1 TTN-AS1
